BL7037 (NFKB1)
Homo sapiens, Harmonizome dataset NURSA Protein Complexes

Set type: protein complex
Association: protein-protein complex associations by identification of protein in complex recovered using IP-MS
Measurement: protein complex by immuno-precipitation followed by mass spectrometry

Genes (194):
HNRNPA2B1, EIF4G1, HNRNPAB, CNOT9, SMARCA4, EIF3G, TUBB2A, FIP1L1, HSPA8, HNRNPH1, HNRNPM, PARP1, PRDX1, DSP, TRIP13, TGIF2, CNOT1, TUBA1C, NFKB2, SFPQ, RAN, DDX17, POLR1C, EIF4A1, NUP153,
CHD9, LMNA, EEF1G, DCD, PRPF40A, PCYT1A, RCN1, SMARCA5, GTF2I, ZNF148, RELA, TRUB1, ANXA2, CDK9, HSP90AB1, RBM10, AHCTF1, KIF2C, WAPL, DDX52, BUB3, C4B, SNRPN, GAPDH, MPHOSPH8,
NDRG1, XPO1, ENDOG, RFC1, MATR3, NOLC1, NEK8, GCN1, HNRNPK, UBA52, RPRD2, HNRNPF, RPA2, RBM25, LARP1B, GTF2H4, RACGAP1, CSE1L, RFC4, NDE1, DDX5, PDS5A, CCT8, CARD14, DDX3X,
NUMA1, PCBP2, DDIT4, RPL7, PTBP1, SMARCC2, DDX39A, HSPA2, FNBP4, SYMPK, MKI67, TCOF1, KHDRBS1, EIF3F, LRRN1, TUBB, HSPA1B, NHP2, PCMTD1, TFPT, CCT2, TUBB7P, SP1, ARHGEF2, AMBRA1,
U2AF1, GTF2H2, AHNAK, ELAVL1, MOB1A, ACTG1, IPO5, MAGED2, SNRPA, HNRNPU, PRPF6, CNOT7, PPP1CB, NONO, HAPLN4, MAP2K7, RFC2, DNAJA1, HCFC1, TARDBP, POLR1A, POLDIP3, HSP90AA1, KPNA1, PCBP3,
HNRNPA3, RUVBL1, HELLS, NPM1, RFC5, TUBA3E, NFKB1, RBM14, AP3S1, CILP, HSPB1, DDX46, CTNND1, THSD7B, RBM39, EIF4A2, PKP3, TOP2A, ELOA, QKI, SMC3, ACTG2, CDC5L, TRIM28, TNIP1,
WRNIP1, GTF2H2C_2, WDR82, TAF10, HCN2, RIF1, RFC3, HNRNPD, IQGAP1, CLASP2, NUDT21, MSH6, MAD1L1, PCBP1, RAVER1, RUVBL2, TRRAP, YWHAZ, EIF2S1, KIAA1549L, RANGAP1, RBM26, HSPA6, GATAD2B, KIF23,
NCOR1, SMC4, ACTL6A, TNIP2, PDCD6IP, DDX19A, RPS8, MAP2K2, YWHAE, TUBB6, ZC3H18, DNM2, NSUN5, YWHAG, TUBB4B, HNRNPA1, DDX3Y, HSPA5, EIF4A3
